# Duodenum (part 1 of 6)

Organism: Homo sapiens
Source: Enrichr library Jensen TISSUES
Set type: genes or proteins expressed in a tissue or cell type
Resource: http://tissues.jensenlab.org/

Genes (15761):
EPC1, FBXO47, EGR3, CLDN1, STAT5B, SBF2, CSTF2T, ALKBH6, SLC19A1, CBX5, ACSL3, RPF2, ZNF140, GTF2H3, PSMA4, CD47, ZNF181, ZC3H8, DTD2, CCDC32, TMEM74, CENPL, SLC25A31, ZNF407, DAP3,
DAPK1, LRIT3, TSC1, PPM1F, CXCL13, MFSD12, KLF11, CLDN2, GMPR2, CFAP95, MYL11, SPA17, NODAL, UTRN, CES3, WDR6, GGT6, CYB5R4, TLR9, RHEB, MLF2, CEP170B, GARS1, SNX16, RTL8B,
ZDHHC2, SUPT7L, KRTAP9-7, EPHA2, DGLUCY, XKR4, ACSM1, LHFPL5, WLS, UTP11, DRD1, ATP8A2, OPN3, LDLRAD1, INPP1, SLX1B, ALS2CL, CLMN, SLC7A8, GBP3, ZNF223, ZMYM3, SAXO2, SERPINA5, PDZRN4,
TAGLN2, PCMTD1, ZDHHC24, DCLK1, PABPC3, H2BW2, NUP62CL, TINAGL1, DDAH1, CORO6, LRGUK, PASK, ASXL1, LRRC58, LAMTOR4, DEPP1, RPS7, CHSY3, EREG, CEBPG, PPP2R5B, CAMK1D, TCF3, NFATC2IP, FRG2B,
NAA35, MRPL35, TTC38, DIPK2A, IL17RB, FAM27C, ATP23, XAF1, PIMREG, NDUFS3, YOD1, SLC36A4, ANKUB1, TMEM74B, C8orf34, MGST1, CDKN2AIP, LZIC, H2BC17, SACK1H, MCOLN2, RPRML, AXIN2, COL5A3, APOBEC3A,
PKN1, TRAK2, RAB6C, CLUL1, AMELX, NUDT22, AK9, AHCYL1, PFDN1, MRTO4, RPS6KA1, ALDH1A1, GCKR, KCNS2, LRRC53, POU2F2, SCML4, MNS1, UBE4A, LRBA, GPRASP1, GOLGA8K, POMZP3, TSC2, COBL,
AKNA, ZNF497, MSN, KCNJ10, CEP55, XIRP1, MARCHF10, ARHGAP31, BRMS1, EGFR, TRAPPC8, NDUFA2, MDFIC, FASN, SNX15, PLIN2, BDP1, C1QTNF1, IER3IP1, RPP21, PITPNC1, APBB3, SPAG9, FBXO7, HHAT,
ENAM, SCRN3, RNF152, PTPRN, CNTLN, WDR76, EFR3A, ELP2, TRAF2, EML6, XYLB, NBR1, GEMIN7, FAU, NDUFAF8, TTC39C, KCNJ4, CCDC90B, PGM1, WBP4, CPTP, ZDHHC16, CYP2R1, TRIM33, CCDC124,
ZFYVE9, C3orf22, BSCL2, RAPGEF1, SEMA6B, GFPT2, EPB41L1, EFNA1, TREML4, SYNGR4, ATP1A3, DBNDD1, TLR4, SLC38A4, MAP3K5, ITGA11, MAGI1, RUNX3, TARBP2, LAMA3, IFIH1, SP4, PLXNA1, TMSB10, SEPTIN10,
CRADD, PCDHB4, HARS2, IRS1, GPR15LG, MRPL47, ZNF431, MOV10, LNX2, ADGRG7, VWA5B1, TCF12, BCL11B, REV1, NRGN, MYDGF, MAML2, CCDC60, PGAP1, NEBL, TEAD4, CNIH1, VPS37B, KBTBD6, AGFG2,
MRPS35, NPIPA3, TMEM14B, HSD17B4, FKBP9, BCAP29, USP48, ZNF667, INTS13, SERINC1, REM1, NDUFB10, TCTA, NUMBL, UTP15, PLEK2, GAGE12H, KMT2C, PLXNB3, TRIM17, ANXA3, LOC729974, PARM1, SLC8A3, GRK5,
ZNF280B, DEPDC1B, FRMPD4, SMPDL3A, USP9Y, SOS1, ENTPD1, PKLR, MYO1A, UBXN10, SERGEF, MRPL22, PRPSAP1, GDAP2, PRPS1, TXN, ABHD12, GDF2, FAM167B, ACTR8, ZNF704, GPS1, DENND1A, ODR4, CCDC13,
PPM1G, PWWP2B, SVOPL, SDR42E1, PGAP2, DCAF17, HOMER2, NT5M, DELE1, CPN1, RC3H1, TMEM47, NXPE2, TRIM55, SLC35A2, GTPBP3, ZDBF2, RPS26, KIF13B, OR4K1, TMEM52, MRTFA, GLMP, PET100, EDEM3,
ATG101, NOL7, PSKH2, CSNK1G3, SLC1A4, CMBL, SSH1, NEDD4, SYDE1, ARMC2, MTNAP1, NAA60, PRMT2, PLA2G5, MSS51, PRR29, ZNF646, ATP1B3, CDC27, ATP8B1, UQCC4, KLKB1, RHPN1, G5E9X9, MRAS,
PRAMEF12, TMOD3, RASSF8, SLC25A44, GDAP1, MLC1, PLAAT2, ATP6V0D1, SLC8A1, TMEM201, TXNDC11, LDHAL6A, XAGE3, RIPPLY3, MAFB, TUBA8, PLEKHA6, FTCD, NREP, PLAAT3, PLK5, RANBP3L, PPIP5K1, GABRE, SNCA,
PPP1R12C, EVC, IRF1, SOX4, CDH6, PRICKLE1, NELFCD, CNTFR, YIPF7, F8A2, NUDT21, PTTG1, PIGB, CCNA2, FARP1, MAP2K5, FHIT, SLC24A2, TBC1D8, PDSS1, CCDC30, TSPAN12, IPO11, FAM111A, TMEM260,
SST, CNTNAP1, AIF1L, RPS6KL1, MRPL43, GPRIN2, TTI2, ORC3, ZKSCAN7, DYNLT2B, PUM3, MFNG, SOX2, ATP13A3, LINC01549, DLL4, PRELP, BEND4, ZYX, DTX4, RAB11FIP1, CABCOCO1, MEP1A, CD6, TYW2,
PALS1, CCDC117, NR5A2, RPL10L, POLR3K, PRSS23, RGS2, GPR135, RIMS2, TASOR, FAM229B, EXOC7, MALSU1, HSPA2, SS18L1, TSPAN4, IDH2, FAM156A, CEP85L, ATG13, TEKT3, CCDC138, GNL2, MAP3K7, ATG16L1,
PWWP2A, ACAT1, RNF25, GSC2, CCDC121, YARS2, MBD4, TATDN1, ARL4D, ARMC7, QPCT, RNF146, DISC1, UBE3D, ACAA2, RIPPLY2, KAT2B, B3GALT5-AS1, DRC2, TCP11L2, KIF3B, PAPSS1, KARS1, PIGA, VPS33B,
VPS50, CRIP1, HMCN1, MTMR8, RNPS1, SPN, SLC15A5, SNAPC5, PXN, ARL14, ZNF507, IQGAP2, MTDH, ACSM5, ZNF530, B4GALT5, KLHL35, LRRTM3, IFT70B, RLIM, ARHGDIA, LIPH, PTPRU, ADAMTS17, SEC22C,
ZMAT5, ABLIM3, FJX1, SMAD4, POGLUT1, STPG3, ARMC3, CAVIN1, FBXO27, PRSS1, PTPN22, PTGDS, PLEKHM3, F11R, SPINK1, NRSN2, ZNF470, CIAO2A, POLI, ARL3, TMEM79, ALDH1L2, PPP1R2, PISD, DMRT3,
HOXC10, ASAH2B, S100A16, CHN1, ZNF550, RPA3, CPLX2, ZHX3, FBXW10, SLC29A4, EMX1, GDPGP1, GPRIN3, ZFR2, LRRC75B, PLA2G4A, CTRC, CCDC78, HSPA14, USP7, RNF185, CA13, NPY2R, COA7, BOD1L1,
ZNF398, KLHL40, TMEM160, PROSER2, RPL38, RINT1, TSGA10, PRCP, ZNF300, ZNF662, COMMD9, NOTCH1, SEC61A2, TASL, MUSTN1, CCDC180, TUBGCP5, WDR35, SBSPON, MOSPD1, TDP2, LGI3, ZNF404, CCDC81, RBM25,
ARPP19, AMFR, RBM26, FBXO46, SMARCA5, ATP6V0C, USP49, ATXN7, SLC30A6, FAM174A, DKFZP779J2370, PPEF1, TMEM268, TDRD9, ZNF572, KCNK6, CCNP, CA14, ZNF648, C1RL, ASAH1, CIMIP4, PSMC1, ENO2, CRIPT,
LGSN, CLIP2, TLCD2, PAGR1, PHRF1, DEPDC5, KIF21A, C12orf60, RHOU, FCMR, GDPD2, CD300LG, TMEM101, C1orf94, IRGQ, ST6GALNAC6, DUSP7, PRRX1, ELMOD3, PREX2, RBM5, PLAC8, CDC16, GRB7, GPBP1L1,
TXLNB, RBP1, DIP2C-AS1, CDC20B, TSLIG3B, SDHAF1, BEND5, BHLHE41, SRY, TMEM209, C8orf76, TMEM17, GLRA3, TIGD1, RLN3, CD84, FAP, BANK1, ZNF525, ACTL8, PRICKLE4, MITF, GALNT14, RRP1B, GALNT18,
CNNM2, NCAPH, TM4SF20, ZAP70, TMCO1, LCLAT1, LRRC31, TBC1D20, GAS6, CRYBA2, GSTA1, TMA7, AMN1, OSBPL10, ZNF576, WDR26, MTERF1, SP2, FERMT3, KIF2C, TMEM259, STAM2, ZKSCAN4, BCORL1, IGF2,
PAIP2, CDAN1, TNFRSF13C, AKAP7, MON1A, ZCCHC12, NIP7, TENT5A, PPP1CC, TOMM20, MT3, TVP23A, APPBP2, CDH4, COL4A2, LNPEP, TMIE, GPR153, ZNF322, TMBIM1, BACH1, C4BPA, SLC25A5, METTL16, IRF3,
BTNL9, ARMCX1, SETDB2, PPFIBP2, UBE2NL, HSPBAP1, CPSF2, GALNS, SLMAP, CARMIL1, DDX19A, MRM3, DHAS1, TIMP2, C6orf52, NTMT2, SIVA1, AUTS2, NBN, RBM18, MTR, HCST, C4BPB, CENATAC, NPY5R,
PAQR8, GGTLC2, DHRSX, HKDC1, ENC1, ACOT6, MKRN1, ENPP6, C2orf42, GRIN2A, LILRA4, COL22A1, CSMD2, GLCE, PGS1, NIBAN1, IDH3B, CCR6, CNP, NPR2, RMND5A, VAMP8, ALAD, PCDH10, SPC25,
CFAP221, FBRS, RAB2B, AKR1C3, MIIP, RWDD2B, PCDHB12, LRIF1, SRR, ARHGAP32, TMEM167B, CMTM3, SPATA31J1, EOMES, YA011, ADGRB1, PDCD11, STK11, RAB5B, NSUN3, ATRN, PARP15, SPP1, MICU1, U2AF2,
LIF, PFDN5, ZNF417, CADPS, SLC16A14, RAB20, G6PD, LRRC10, KRTAP9-8, KBTBD8, CCNC, MACF1, BRCA2, PIGW, PITX1, TENM4, DIS3L, SECTM1, ACTN4, GOLGA6L6, TM9SF2, MYO1G, VSTM2A, FAXDC2, LYSET,
ZNF678, ZXDC, PSAPL1, PLD2, PLA2G15, CASZ1, HAGHL, PCOLCE, TERF1, ACVR1C, TTC16, LGALS3, C3, BAIAP2L1, ADD3, ERLIN2, TPK1, CNBP, BMAL2, TBC1D15, TRIM14, LRRC20, CIMAP1A, TULP4, RPA2,
INSR, SETX, DNAJC22, IFITM1, PCGF5, MTCL2, ST6GALNAC4, PSAP, EPB41L4A, S100A14, DIP2B, RAC3, NAV2, RBM47, SYT4, CD52, GOLGA6L1, AADACL4, ICAM1, PRAC1, RNFT1, RBPMS, DOCK4, PTPRQ, NUDT14,
PRPH, DHRS7, AMOT, NSUN4, MAMLD1, ZNF462, NAA40, TFAM, NMRAL1, CSTPP1, SPTBN4, KIAA1671, GUCY1B1, ZBTB47, HNRNPD, PNOC, PDLIM5, TAF4B, SEPTIN9, C2orf76, SLC27A5, IGF1, IL2RG, API5, MID1IP1,
PAXX, C12orf76, EVI5, HS3ST2, ZRSR2, SETD5, FRYL, LY86, CADM3, GGA3, TMEM126A, S100A6, TAFA5, DAAM2, ABCA5, GPR137, GPATCH2L, AXL, GPATCH11, NUP62, FGF7, ZNF2, FOXD3, TOPAZ1, RBM48,
IL20RA, CTNNAL1, TRIM7, BATF2, SDCCAG8, SHROOM1, TNS2, CYTIP, ZFP62, PTCHD4, Q9P1D0, MSRA, RNPEPL1, LOC400891, PUS1, RBP4, PTK7, QPRT, SNCG, TERB1, RNF44, TWF2, ZNF418, KDM5A, GCFC2,
IFT140, C9orf72, PLEKHB1, PHF24, CDH22, CD151, NAA80, KRT8, KCNA6, TH, MINDY1, ZNF256, SLC37A2, PABPC1L, CABIN1, FBXW4, TBC1D3H, TUBGCP4, SLC35H1, ARHGAP44, CERS5, CASP5, SUDS3, MCF2L2, MAGEB6,
DERL1, H0Y5Z1, FGFR4, TMPRSS5, ATAD2, PYCR1, TRADD, PCM1, TP53BP2, STIL, TMEM43, CIAO2B, HFE, TPST2, RHOBTB2, DUSP2, ABITRAM, STAT4, GCLM, LSM12, RABEP1, DNAJC7, PRSS42P, RPS23, MAGI3,
ABI1, GC, CCDC170, MTCL3, CCDC134, WDR70, FBXO5, KCNJ6, RIT1, UGT2A3, TOM1L2, AKR1D1, FZD3, PDE3A, SKP2, ADIPOR1, LMOD3, GBP2, SLC12A3, CXCR2, ZNF844, LPAR2, PATL2, HSD17B2, ALDH2,
KLK2, CABP5, NCAPD3, RPS11, FAM153CP, H2AC6, POGLUT3, GRID1, SRGAP1, PAFAH1B3, CACNA1E, GYG2, INPP5E, POP7, WDTC1, CNOT1, EFNB2, RCOR2, ERP44, UNC5C, PRM1, BMP8B, ZNF493, RGS1, AFF1,
C17orf78, NADK2, NDUFV3, MKRN3, ALPK1, NICOL1, FTL, YWHAE, HSD17B6, STIMATE-MUSTN1, SLC22A25, NLN, OR13D1, TUBG1, KERA, APLP1, CFI, PLN, SEC23B, CYB5R5, FRAT2, SFR1, ZNF354B, TP53BP1, DSG3,
UBIAD1, GFI1, CHRM4, NBPF4, CD72, SPR, FAM177A1, ACADM, RPS19BP1, NSMCE3, ZNF37A, TPT1, LRRC52, MINDY2, PNO1, DEPDC4, SFN, CTNNA1, TMEM40, MYOT, LINC02897, CTSS, ADAMTSL3, PEX11A, ING3,
LAMA5, SOD2, SLC19A2, EPCAM, FAM193A, RPL39L, PPP6R1, SPIN2A, PBX1, POLL, KLF13, TIGD6, MAT2A, AURKA, SLC9A4, PHC2, NOTCH2NLA, NAAA, COL9A3, IFNA2, PIGQ, CT47B1, EIF6, MMP24, LNPK,
RPL8, TALDO1, MB21D2, GPR173, ARHGEF26, BHMT, NINL, CELF3, SMARCAD1, SCRG1, TSTD1, FUNDC1, DAZL, EFL1, NKAIN1, TRUB1, MCOLN1, LBR, MARF1, MBD3L1, MORN5, NAPG, HERPUD2, GSTCD, WNT10A,
CARD6, GGCX, LRRN4CL, ZNRF2, DNHD1, MED13L, PITHD1, STPG4, KHDRBS2, ABCB1, PIAS2, CELA3B, CACNA2D4, STRIP1, RBL2, C1orf185, HDAC1, GOLGA5, TRPC7, SNX6, CLDN8, CYFIP1, RNASE9, FAM187B, DHX40,
FOLH1, SHISA7, NDUFAF3, TDO2, ERMAP, KANK2, CAPN11, BCHE, ABCA4, NUAK2, ANO7, HAUS4, TIGD4, TMEM126B, NDUFC2, HAP1, SORCS1, PILRA, ALG10, CT47A2, NTRK1, FAM174B, TRIM71, AGL, MTX2,
AFG1L, CARHSP1, CHAF1A, CLRN1, SLC22A11, MRPL39, REEP2, SLC10A7, HELZ2, NRCAM, FSIP1, IL36A, CCDC186, WNT11, TBC1D3, SLC38A10, SPATA25, MED15, PMP22, TESK2, GNG4, SHTN1, GPR65, EEF1E1, RAD54B,
PARP3, UGT2B17, BTBD3, ARHGAP40, FILIP1L, IL7, MTOR, RGMB, TAF5L, SUCLA2, DAPK2, HIBADH, GALNT12, STARD9, TP73, GLT1D1, OAS3, PIGV, CLPX, BEX3, TNFRSF10B, RINL, GSTO2, RPIA, FAM50B,
SPATA7, POFUT4, RNF38, KLC2, B4DNW2, ACCS, RIMBP2, TEKT2, CHRNA7, TMEM117, NKTR, UPF3A, MAP3K9, ST3GAL3, ATOX1, FAM107A, SEMA4D, SYK, BTN2A2, LMNTD1, MEIS1, GPR39, DPH1, SMG6, FAM241A,
CLPS, TMEM59, CDC42, ZNF487, TMEM9, CYLC1, DOK2, ZSCAN16, PIP5KL1, RELB, ITFG2, MYL5, OCEL1, SLC7A4, I3L0F6, MAS1, U2AF1, ZNF8, ZNF611, GALNT7, KDM6B, SLC1A3, TBC1D21, KCNA4, NPPC,
LRRC4C, REPS1, VRK3, DEFB116, LRRC3, LYPLA1, TRIM67, ILDR2, ILK, AFG2B, OR5A2, HDAC10, FAM217B, MYL9, EME2, PLEKHN1, KRTAP22-2, ZNF880, SPMIP3, TP53RK, BLTP2, TIMM10, GRM5, RUVBL2, MAP4,
AAMP, RPS6KA4, LGALS1, TYK2, UVRAG, ZMAT1, ST6GAL1, VASH1, GPAT4, CFAP92, PKD2L2, NUBPL, NSFL1C, MAP3K12, NMB, MGAT4C, CYBRD1, NXF5, GGH, ACYP1, HIPK3, ZNF749, KREMEN1, PDSS2, MIER1,
IP6K1, FBXO2, PPHLN1, CAMTA1, ITIH1, MDH2, SPIN4, EXD2, WBP11, KRTAP21-3, PDCD5, CLIC3, WBP2, B3GNT1, CAPN1, CASTOR2, VPS13B, ACTC1, MXRA7, IRF2BP2, CCDC92, CCDC175, DDX59, SANBR, QNG1,
LTBR, SMARCAL1, SAMD15, LRRC8A, INAVA, ZNF195, CD79B, SALL1, ST6GALNAC1, KIF9, NRG4, DAO, BANF1, LDOC1, ZNG1F, RET, MMS19, LYLDT1, RNF5, NLRP3, SLC5A3, DNAJB6, CIT, KCNE4, IMMP1L,
SHISA5, TRIT1, KIAA2013, YBX1, CTXN1, BMPR1B, AVL9, PTPDC1, C10orf88, ME1, SCG2, MASP1, COPZ2, GPR21, POM121L7P, CLMB, ANAPC2, CCDC9B, F12, MRPS18C, EPHA10, MAD1L1, SERPINC1, ARMH3, ASAP1,
RASGRP3, GAST, DNAJC1, SH3BGRL, PTCH1, SPIN3, TEX35, PPM1A, LMTK2, COA5, TRHDE, CRYBG3, GPX8, ATP13A4, B9A019, UNC5D, ACAA1, PPIF, GSTM1, AMIGO3, QSER1, TMEM183A, SLC17A7, HECTD3, PRRC1,
ZKSCAN1, HEMGN, FOSB, AMH, SLC35F5, BORCS6, MS4A7, CHD1, TUBA3E, KDELR3, OR2T11, H2AZ2, CCT3, AS3MT, UNC5B, PRKACG, LONRF3, OR51Q1, LRRC9, CD160, ZNF474, GCSAM, MTSS1, TRPV3, SPTB,
CDS2, ABHD11, ACBD5, TMEM102, EOGT, GHRL, EIF5B, HTRA2, MT-ND5, NUDC, ATP6V1A, CNIH4, PRDX4, TMEM54, KCNG2, TMEM25, PTP4A2, NATD1, PPP6R3, UBL3, RBM8A, PCNX1, APRT, PDGFRA, ATP6V0D2,
OIT3, H2AC20, KCTD2, NCMAP, KCTD15, NSMCE2, TPP1, MDGA1, CFAP69, CLHC1, AP1AR, F2R, GZMM, ZNF33A, VPS37D, LMX1A, LRRC37B, ICMT, GINS1, VIT, ACACB, GAGE2C, CLIC6, PSMB7, NEK3,
SF3A2, DCAF16, DHRS13, KCTD9, XRCC4, ANO3, ALX1, SUPV3L1, SMCO4, CDA, CDK16, CYSTM1, SLC25A48, TXNDC12, CES5A, LYRM1, GLYATL1, FERMT1, ARL2, NDUFA10, SMS, C1orf226, MUC6, EFCAB10, SREK1IP1,
PRKRIP1, RAD51, CD226, ZCCHC14, MYO1B, MC4R, PSMF1, DMXL1, CRACDL, CC2D2A, ABCC2, PCTP, LTBP4, TMEM200A, CCDC144NL, PHC1, TIMM23B, CRTAP, COG3, RMI2, INPP4A, NFKB2, AKAP13, CFAP45, ST3GAL4,
PSME3, SLC6A1, TET3, GRB2, DRAM2, TMEM225, PNRC2, RCAN2, CDH10, CFAP73, CDC42SE1, SLC1A7, RAB24, FAAP100, INE1, ATF6, MISP, CINP, CMKLR2, ADCY2, TCEAL4, ALKAL1, ZHX2, CHUK, ATL2,
TAFA1, HECTD1, GP2, CD9, DYNLL1, CPNE7, C21orf58, DNLZ, ADAMTS9, ERGIC3, KLF7, FMO5, ENTPD7, NMT2, PDE12, NKAP, IGIP, TTC33, PRKCG, RRP8, WDR37, ZBTB40, LAPTM4B, BCKDK, F8WD29,
DBN1, RAB2A, NLRP6, RBFA, FFAR2, C1orf167, DDX20, MRPL3, ADAMTS10, CRLF3, LBX2, PDE1B, PRORP, BFSP1, PPP4R1, ZNF568, OTOP2, NOC3L, ACP1, LRRC4B, RABEPK, TLE3, DECR1, APEX2, CD37,
RASGEF1B, EXTL3, COL6A2, SLC75A1, TGFBR1, NT5DC3, POU2F3, CBLN2, MLXIP, REPIN1, HFM1, LRRC17, PADI3, PTPN7, POGK, TMEM185A, S1PR1, OR6N2, EFNA5, CPAMD8, TBX19, RGPD1, BTAF1, ARK2C, ZBED11,
ATP13A2, ANKRD17, TNFRSF25, MCM8, DENND6B, CBX4, FBXW12, CEACAM19, PSMB1, SLC44A3, ENTPD2, KIF17, GRID2, TAF1D, FEZ1, CXCL2, ADAMTS13, ZBTB37, SPRYD4, NRROS, CFAP57, CNTN2, CA11, APOBEC3G, PABIR3,
MCF2, MYPOP, FAM167A, MAPK12, SKA1, ARID3B, CDKN2A, PRSS36, MAGOHB, C4orf33, EEF1AKMT3, C1orf54, HERC6, H1-3, FKBP5, MRPL13, VANGL2, TJP1, PARK7, SPANXC, LSM10, VCP, XKR6, CADM1, GPA33,
PCK1, ANKRD13D, RARRES1, CSF3R, SNRPG, MMP26, YPEL3, RTRAF, MT-ATP6, PACS1, BHMT2, ANKRD34A, ACY3, COL15A1, REXO2, MND1, RTBDN, PRPF31, PTPN4, RPS25, TGIF2LY, CNN3, SHOC1, ADH1B, SLC9A1,
OGFOD2, RBMXL2, ABCF2, RIPK1, GABRQ, DYDC1, GOLPH3L, PIERCE1, NEK9, RHOA, PRDM8, CCZ1B, SMARCE1, AZGP1, ZNF236, GK2, SLA2, OSGEP, SULT1A1, CELF4, PNLIPRP3, VPS26A, C16orf89, ANXA6, GOLGA8N,
ZNF480, SLC16A13, L2HGDH, VPS9D1, WEE2, ARL6IP4, LEMD1, USP4, PDCD1, GTSF1L, C1orf174, ARHGAP39, VIRMA, ALG3, TMEM181, MED28, BCS1L, PROM1, PPP4R1L, SNAPC1, PROCR, BCO2, CFAP119, PSMB10, MTA3,
TMEM223, TMLHE, REP15, TRERF1, PYCR3, KLHL13, MISO1, OGN, TMEM147, PRRC2A, OR4C16, HEATR6, NECTIN1, AQP11, ITGAE, ZNF468, SLC2A2, USP17L2, RIOK2, ADCY5, MAD2L1BP, EIF3D, GNAZ, PIWIL4, ANGPT4,
EIF3CL, GDNF, CNR1, KRABD4, SPDL1, ARF3, KIAA1586, MYOD1, FCAMR, SYDE2, CASR, CMC1, PDE6D, CYSLTR1, HNRNPC, CEP72, GGT2P, NKD1, CLN5, NDUFA8, EPGN, MSMB, SLC35E2B, ZNF3, GJB2,
GCA, PTH1R, ZMYM4, H1-4, CCSER1, CYP2U1, CYSRT1, EPB41L5, GPD1, MAPK15, MMP8, SYCE3, EIF3I, NDUFAF4, TIMM17A, RUNDC1, SEMA6A, ZDHHC14, CLYBL, SHPK, DCXR, EXOC3L2, CXCL8, SINHCAF, CCNB2,
SLC28A1, RUFY4, OASL, MYO15A, BSDC1, ERCC6L, C20orf202, DUT, WHRN, CELF2, SLC16A6, FBXL3, GAPVD1, Q9P184, ZNF746, EPN1, AMDHD1, GALNT16, PDZD2, BORCS7, TRIB3, MAN2B2, ADGRF5, SESTD1, SCGB1D2,
COPS8, NCKAP5, GABRG1, ZNF736, IZUMO4, IL36RN, MRGPRE, PXDN, CARD10, WDR86, ZNF589, CCDC15, PTBP1, CYRIB, FASTKD1, ZNF528, KLHL34, PMS1, CD163, GJA5, ISX, GIPC3, LTAP1, DLC1, CRP,
INPP5F, SUSD1, DSG2, SNX5, PITPNA, AMT, AP5M1, KLF17, ISL1, PDLIM1, RBM19, SAMD3, SENP6, C1QTNF9, FGF3, G5E958, EIF4A3, CHD1L, LPIN2, N4BP2L1, FOXJ2, USP45, AGRP, ADGRG3, RSL1D1,
SLC6A13, COQ8B, DCP2, ALPP, MCPH1, ZNF17, ZNG1B, SEC11A, FREM2, ZNF91, PODN, USB1, ADAM23, NAP1L6P, MRPL49, PATL1, CST3, MORF4L2, SGO2, HNRNPAB, INSM2, ZNF565, POTEC, MYOF, MLF1,
ACADS, IFT57, TRPM8, ITGB4, ARRDC1, CADM2, HAAO, ALPI, GPR31, KIAA0232, PLS3, ZNF688, ZNF35, OR5V1, DLEU1, OR4M1, GALT, ARMC5, MSANTD2, SERPINA3, PLA2G2A, METTL23, GFRA1, ESPN, SWAP70,
IDH3G, PHF21A, ZFAND2A, MAP1B, SLC23A1, EGLN3, AOX1, ZC3H6, RXYLT1, PABPN1, NME7, ADIG, MYH9, ACAP1, TMX2, FTMT, BICRA, ZNF135, KLHL28, KRTAP9-2, ZC3H15, ODF2L, NR2C2, GRIA2, THOC1,
CHRM2, CTNS, AGAP2, NIN, KIF21B, TSPAN18, TRMT112, ITPA, SELPLG, SEC61A1, ARHGEF9, ILKAP, SLC27A1, PUS10, C9orf57, IL6R, CMTM5, CAPN14, PSMD5, NFX1, MAMDC2, NCK2, IGSF6, MTA1, IQCF5,
CLN3, CEP104, SMUG1, IGFL2, TIMM50, CEP57, LATS2, ELL3, PPP2R2D, ZDHHC23, SULT2B1, UBL4B, CFAP107, BCAT2, SLC50A1, SLC20A2, HMGB3, SOD3, LINC01561, MOSPD2, AL583828, UBE2H, NAT14, NFU1, PGLS,
CD40LG, TLNRD1, RGS3, FOXN2, LL0XNC01-19D8, TXNDC16, FAM120A2P, QPCTL, PNRC1, ELP5, BCR, PPFIA2, DOCK9, PRKRA, SERF1B, NEK4, BBS9, TRAF7, PES1, BAZ2A, VPREB3, HRG, PRDM11, ZNF521, ZNF808,
DNAH11, HS1BP3, PHF23, C8G, PRDX1, HIBCH, NABP1, ADAMTS7, TIMM8A, NBPF20, TDG, RC3H2, TPRG1L, FAM184B, LINGO2, TPP2, SGF29, TSPYL2, TTR, UBA1, CFAP276, GPR180, DKFZP666M039, EEF1A2, FOXM1,
SMIM15, SOBP, CD3E, RNF128, MCIDAS, PRPF40B, RASL10A, KAT6B, CHST9, WFIKKN1, DDIAS, CSDC2, TEX44, SPMIP8, IFNA16, TMEM184B, ENOX2, TMOD1, CARS1, MRPL48, TMEM106B, SKIC3, DUSP28, TXNDC15, CDC42EP3,
OR4K15, CLDN11, SLC22A7, SREK1, SOX6, ADGRD2, TMA16, ATOH7, TEKT4, CIRBP, MRM2, DORIP1, LOC389603, TMEM174, TSR3, TPST1, BGN, PML, MS4A6A, ANKRD13C-DT, ZBED3, CNGB1, TBC1D10C, TUBGCP6, SCOC,
LPXN, DMPK, GLOD5, USF1, IRF4, CCDC34, NPHP1, SNTB1, CHADL, RNF8, GPR107, RNASE3, ZCCHC9, CXXC1, GATA3, VAMP3, DCAF11, URI1, MAPK1, LMNB1, LRRC37A, FAM20A, GIP, FHIP2B, TCEANC2,
TCP11L1, ZSCAN12, ITGA4, XYLT2, PICK1, IGFLR1, MVK, ZNF263, CRPPA, SMG7, BTBD10, SLC68A1, OLFML2B, PSAT1, ITCH, ANXA13, KCNT1, ARID3A, ADH7, DNAJC12, IRF2BPL, ZBED4, PLEKHA2, KBTBD2, CENPW,
PLCB4, REG3A, SDF4, MUL1, ARMC9, EIF2AK1, ELF1, DNAH1, CHCHD1, HOOK2, CSNK1G2, STIP1, SOX17, ANKMY2, LSM7, SAE1, FGFBP1, SORBS3, PARP9, BAHD1, ST14, GNAS, SUGP2, A4D1Z2, FBXL13,
CD1D, MARVELD2, USP12, GYPC, MZT2B, NMI, IFI30, COX7A2, VGLL3, SFXN1, TSACC, ANXA11, EDDM3B, PJVK, PCNX4, KLHDC9, PSTK, COG8, RAB42, ZNF598, ZNF34, C19orf44, WDR20, ERCC6L2, LAMP5,
NUDT9, GPR183, KIF14, HMGCS1, RAB7A, GLRB, SFRP5, KALRN, TNFAIP2, PTGS2, ISCA1, YWHAG, SNX3, CCDC12, EXOSC2, SPANXN4, XPO7, ZBED10P, DLG3, NDUFS7, INTS6, SARDH, GKN2, PGA3, GLIS3,
GRSF1, DNM1, TCEA1, NEGR1, TCP10L2, SLC6A4, LY9, GAS1, MAU2, COPRS, PPM1N, CFAP206, ARSA, DDR2, CCT8L2, PPM1K, DLG1, PCGF6, OR1S1, RPLP1, PARS2, PRICKLE2, GARIN2, RDH11, SCIMP,
GALK2, ITPKC, CYB561, FAM111B, EOLA1, TNFRSF8, UBAP2L, SLC5A5, SUSD6, ICE1, TAB3, CDR2L, RALA, RRBP1, PDE3B, NOXA1, GSAP, SLC27A3, ZNF711, BCLAF3, TUBB4A, FASTKD2, GFOD2, SLAMF8, VSTM4,
RBFOX1, RIN2, CT45A5, SCMH1, ARIH1, ZNF585A, NOC4L, GOT1L1, SMG5, AFG3L2, UBXN4, SLAIN1, MIEF1, MR1, S100PBP, CXCL14, DPH7, PTDSS2, PIGU, NDUFA13, GRAMD4, USHBP1, COP1, GDPD3, PODXL2,
TNFSF13B, PRCD, LRRC2, PLPPR2, UBXN7, PARVG, MBNL2, MUM1, CFAP418, SLC5A2, FOXD4L4, HGH1, REG3G, CALHM6, PRDX5, SPTLC1, LINGO4, GABBR2, TULP3, S1PR3, AK3, INHBB, FAM131A, EGR1, C1QTNF12,
ASL, B4DLE8, GNAI2, APH1A, NDUFB8, ADAMTS20, COQ2, ANKRD34C, HRH4, LTBP1, TMEM116, ADAMTS6, SOWAHC, CCNDBP1, LINC02871, DCUN1D4, HMCES, LDLR, ZFC3H1, SETD2, ORC4, DHRS9, KCNH8, HTR5A, ZNF30,
CD2BP2, ROBO4, MAGED4B, TSHR, SH3RF3, MT1E, CNOT6, YJU2B, GIMAP4, LRCH2, FOSL2, TRPM1, DENND1B, MRPL34, NFAT5, SLC38A5, CST9, TMEM128, PLA2G4F, YS003, PIAS3, RHOF, ADH5, VXN, CYP4F22,
CLCA4, CNTN5, TMEM132C, ZNF654, MFHAS1, RAMAC, UBE2R2, RASEF, HIVEP2, HECW1, FGFRL1, QDPR, MPZL2, NOSIP, MIGA2, CNPY4, ZNF321P, H2BC7, TRMT2A, DOK3, KCTD1, MSRB3, MELK, ZNF626, MRPL9,
SLC22A17, LITAF, PSMD8, S100G, PYY, SLC67A1, TCF20, NALCN, RAB21, ZDHHC5, LRRC55, NRG1, ACSM2B, RGCC, MRPL10, PAK6, SPINK13, RBMS3, RNASE1, ZNF544, PET117, CZIB, STX16, GGA1, FGB,
ARPC5, MYL7, ITGA9, PEX6, ADHFE1, USP15, MAGEB16, CFAP61, HINFP, CCNG2, FIBCD1, VN1R2, TCF7L1, MRS2, FLVCR2, PDGFRB, PIK3C3, PPME1, NDST1, ZNF18, SAXO6, VTA1, ARHGAP18, EIF3B, SCEL,
NRIP3, B3GNT8, FGF1, HNRNPL, RNF135, RNF122, MFN1, DDHD1, ACADL, JAG1, DNAAF6, NAV1, FIZ1, CT47A12, POLR3E, TBC1D30, GNL3L, GZMB, CD59, STOM, ZNF605, C6orf163, AGTPBP1, C7orf57, CD2,
PPP1R1B, PRKN, DBF4, GAGE2A, ANKS3, NANS, PIGR, SHC1, GOLGA7B, TYSND1, PGAP6, EIF4ENIF1, GCN1, GRXCR1, C5orf52, MEF2C, ASB8, ABCA2, EHMT1, RPE, EIF3K, BRD1, HEATR9, PTPRB, MED8,
RB1, POMP, GSTT1, ZNF514, ZNF383, RARB, NLRP5, HMGN4, SLC2A7, NHLRC3, FARS2, ANKRD22, GUCA2A, RNASEK-C17orf49, STRA8, RAB3D, ITGAD, SSPN, XRN1, NSRP1, ZNF251, RTTN, KLHL29, TBC1D24, GPN2,
TMEM255A, LMO4, FAM168B, PSCA, ADAM17, DDHD2, SDHAF2, SNU13, TUFT1, KHDC3L, TMEM97, ACHE, CD101, KLHL21, VILL, CD200R1, KCTD20, LIPN, PEA15, TRNAU1AP, ASZ1, ENTPD6, ATP2B1, TMEM86B, NFATC3,
KDM7A, UBTD1, TMEM176B, PROC, HEATR3, ST3GAL2, IPO5, PPP3CA, LCN15, ZNF214, CEACAM6, BLTP1, CD244, PDE4D, CACNG7, C6, MYLIP, CDC50A, ID2, EGLN1, MSX2, U2SURP, B4GALT2, R3HDM1, NDUFB3
